Pathway: BIOCARTA_MAPK_PATHWAY
Species: Homo sapiens
Database: MSigDB C2, Enrichment Map gene sets

Genes (68):
RAC1, MAPK4, MAPK13, IKBKB, MAPK14, RPS6KB2, MAP2K3, RPS6KA4, RAPGEF2, MAP3K11, STAT1, MAP3K5, RPS6KA1, HRAS, TRADD, MAPK9, MAPK10, TGFBR1, MAP3K10, MAX, MYC, MAPK12, MAP2K1, MAP3K14, MAP3K8,
MAPKAPK2, RAF1, PAK1, RIPK1, MAP3K7, ATF2, RPS6KA5, TGFB1, CHUK, MAPK6, FOS, MAPKAPK3, RELA, MAPK3, MAP4K4, RPS6KB1, CREB1, MAPK8, MAP2K2, SP1, MAP3K12, MAPK1, MAP4K3, MAP3K2, MAP2K5,
MAP4K1, MAP4K2, NFKBIA, CEBPA, MAP2K4, MAPK7, GRB2, JUN, MAP2K6, TRAF2, MAPK11, MAP3K13, MAP3K1, MAP3K6, RPS6KA2, SHC1, MAPKAPK5, NFKB1
